Organism: Homo sapiens
Source: Enrichr library Pfam InterPro Domains
Set type: genes whose proteins contain a domain or belong to a family
Resource: ftp://ftp.ebi.ac.uk/pub/databases/interpro/

Genes (20):
CDH12 CDH1 CDH6 CDH3 CDH19 CDH15 CDH24 CDH11 CDH22 CDH20 CDH5 CDH7 CDH8 CDH9 CDH2 CDH4 DSG1 CDH10 IPR000233 CDH18

Set: Cadherin C term
